PMC3526356-supp Jem.20121387 JEM 20121387 sm.pdf-36-PAX6 PAX6
Homo sapiens, Enrichr library Rummagene transcription factors

Study: PMC3526356
Set type: gene sets mined from supplementary tables of open-access papers
Resource: https://rummagene.com/

Genes (49):
- PHF14 (PHD finger protein 14)
- PCDHAC2 (protocadherin alpha subfamily C, 2)
- PICALM (phosphatidylinositol binding clathrin assembly protein)
- PDE11A (phosphodiesterase 11A)
- JADE1 (jade family PHD finger 1)
- PCDHA6 (protocadherin alpha 6)
- PCDH20 (protocadherin 20)
- PBRM1 (polybromo 1)
- PCDHAC1 (protocadherin alpha subfamily C, 1)
- PEA15 (proliferation and apoptosis adaptor protein 15)
- PERP (p53 apoptosis effector related to PMP22)
- PCDH18 (protocadherin 18)
- PCDHA7 (protocadherin alpha 7)
- PDK1 (pyruvate dehydrogenase kinase 1)
- PEG10 (paternally expressed 10)
- PCDH10 (protocadherin 10)
- PDE12 (phosphodiesterase 12)
- PF4 (platelet factor 4)
- PCDHA1 (protocadherin alpha 1)
- PCDHB10 (protocadherin beta 10)
- PEG3 (paternally expressed 3)
- PF4V1 (platelet factor 4 variant 1)
- PCCA (propionyl-CoA carboxylase subunit alpha)
- PDK4 (pyruvate dehydrogenase kinase 4)
- PCMTD1 (protein-L-isoaspartate (D-aspartate) O-methyltransferase domain containing 1)
- PHC3 (polyhomeotic homolog 3)
- PDK3 (pyruvate dehydrogenase kinase 3)
- PGRMC2 (progesterone receptor membrane component 2)
- PER2 (period circadian regulator 2)
- PDE7A (phosphodiesterase 7A)
- PDCD4 (programmed cell death 4)
- PHF20L1 (PHD finger protein 20 like 1)
- PCDHA10 (protocadherin alpha 10)
- PCDHA4 (protocadherin alpha 4)
- PCDHA11 (protocadherin alpha 11)
- PCGF5 (polycomb group ring finger 5)
- PCDHA5 (protocadherin alpha 5)
- PELO (pelota mRNA surveillance and ribosome rescue factor)
- PCDHA8 (protocadherin alpha 8)
- PCDHB9 (protocadherin beta 9)
- PCDHA9 (protocadherin alpha 9)
- PCDHA13 (protocadherin alpha 13)
- PDS5A (PDS5 cohesin associated factor A)
- PCDHA3 (protocadherin alpha 3)
- PDE3A (phosphodiesterase 3A)
- PCDH9 (protocadherin 9)
- PHC2 (polyhomeotic homolog 2)
- PCDHA2 (protocadherin alpha 2)
- PELI1 (pellino E3 ubiquitin protein ligase 1)
